small-subunit processome
Danio rerio, Gene Ontology annotations

A large ribonucleoprotein complex that is an early preribosomal complex. In S. cerevisiae, it has a size of 80S and consists of the 35S pre-rRNA, early-associating ribosomal proteins most of which are part of the small ribosomal subunit, the U3 snoRNA and associated proteins.

Identifier: GO:0032040
Synonyms: small subunit processome; SSU processome
Parent terms: is a preribosome; is a nuclear protein-containing complex; part of nucleolus
Aspect: cellular component
Evidence codes: IBA biological aspect of ancestor; IEA electronic annotation; ISS sequence or structural similarity

Genes annotated directly (6):
- heatr1 (HEAT repeat containing 1): part of, ISS; IBA
- ngdn (neuroguidin, EIF4E binding protein): part of, ISS; IBA
- si:dkey-251i10.3 (si:dkey-251i10.3): part of, IEA; IBA
- utp23 (UTP23 small subunit processome component): part of, IEA; IBA
- wdr36 (WD repeat domain 36): part of, IEA; IBA
- wdr75 (WD repeat domain 75): part of, IEA; ISS

Genes annotated directly: part of, IBA (13):
- bms1 (BMS1 ribosome biogenesis factor)
- noc4l (nucleolar complex associated 4 homolog)
- rrp9 (ribosomal RNA processing 9, U3 small nucleolar RNA binding protein)
- pdcd11 (programmed cell death 11)
- utp25 (UTP25 small subunit processor component)
- aatf (apoptosis antagonizing transcription factor)
- nol6 (nucleolar protein 6 (RNA-associated))
- rps7 (ribosomal protein S7)
- imp3 (IMP U3 small nucleolar ribonucleoprotein 3)
- nol10 (nucleolar protein 10)
- fbxw11a (F-box and WD repeat domain containing 11a)
- dcaf13 (ddb1 and cul4 associated factor 13)
- krr1 (KRR1 small subunit processome component homolog)

Genes annotated directly: part of, ISS (7):
pno1, rps15a, rps28, rps3a, rps4x, rps8a, utp15
